Structure: URBR
Species: Caenorhabditis elegans
Database: Alliance of Genome Resources curated wild-type expression
Description: Neuron, presynaptic in ring, ending in head
Identifier: WBbt:0004930
Parent terms: is a head neuron; is a URB; part of anterior ganglion (post)

Genes expressed here (41):
- sre-4 (Serpentine Receptor, class E (Epsilon)): (Nematoda Life Stage, in situ reporter) PMID:29293491
- ceh-88 (Homeobox domain-containing protein): (L4 larva Ce, in situ reporter) PMID:32814896
- ceh-89 (Homeodomain-only protein): (L4 larva Ce, expression assay) PMID:32814896
- ceh-41 (Homeobox domain-containing protein): (L4 larva Ce, in situ reporter) PMID:32814896
- ceh-30 (Homeobox protein ceh-30): (L4 larva Ce, in situ reporter) PMID:32814896
- inx-3 (Innexin-3): (Nematoda Life Stage, in situ reporter) PMID:19621339
- lgc-38 (Gamma-aminobutyric acid receptor subunit beta): (Nematoda Life Stage, in situ reporter) PMID:27740909
- ceh-31 (Homeobox protein ceh-31): (L4 larva Ce, in situ reporter) PMID:32814896
- flp-3 (TPLGTMRF-amide): (Nematoda Life Stage, in situ reporter) PMID:10612695
- unc-17 (Vesicular acetylcholine transporter unc-17): (Nematoda Life Stage, in situ reporter) PMID:33378642; (Nematoda Life Stage, in situ reporter) PMID:26705699
- acr-2 (Acetylcholine receptor subunit beta-type acr-2): (Nematoda Life Stage, in situ reporter) PMID:33378642
- ceh-39 (Homeobox protein ceh-39): (L4 larva Ce, in situ reporter) PMID:32814896
- ace-3 (Carboxylic ester hydrolase): (Nematoda Life Stage, in situ reporter) PMID:26705699
- unc-9 (Innexin;Innexin unc-9): (Nematoda Life Stage, in situ reporter) PMID:19621339
- pdf-1 (Pigment dispersing factor homolog pdf-1): (Nematoda Life Stage, in situ reporter) PMID:33378642
- exc-7 (RRM domain-containing protein): (newly molted young adult hermaphrodite Ce, expression assay) PMID:32550450
- ceh-74 (Homeobox domain-containing protein): (L4 larva Ce, in situ reporter) PMID:32814896
- ceh-38 (Homeobox protein ceh-38;One cut domain family member): (L4 larva Ce, in situ reporter) PMID:32814896
- ceh-43 (Homeobox domain-containing protein;Homeobox protein ceh-43): (L4 larva Ce, in situ reporter) PMID:32814896
- nlg-1 (Carboxylesterase type B domain-containing protein;Neuroligin-1): (Nematoda Life Stage, in situ reporter) PMID:21611156
- sri-1 (Serpentine Receptor, class H): (Nematoda Life Stage, in situ reporter) PMID:29293491; (Nematoda Life Stage, in situ reporter) PMID:33378642
- inx-9 (Innexin): (Nematoda Life Stage, in situ reporter) PMID:19621339
- ace-4 (Carboxylic ester hydrolase): (Nematoda Life Stage, in situ reporter) PMID:26705699
- ceh-58 (Homeobox domain-containing protein): (L4 larva Ce, expression assay) PMID:32814896
- unc-86 (Transcription factor unc-86): (Nematoda Life Stage, in situ reporter) PMID:33378642; (Nematoda Life Stage, immunohistochemistry) PMID:2257628; 1 more
- ceh-44 (Homeobox protein cut-like ceh-44): (L4 larva Ce, expression assay) PMID:32814896
- ceh-48 (One cut domain family member): (L4 larva Ce, in situ reporter) PMID:32814896
- glr-4 (GLutamate Receptor family (AMPA)): (Nematoda Life Stage, in situ reporter) PMID:33378642
- glr-5 (GLutamate Receptor family (AMPA)): (Nematoda Life Stage, in situ reporter) PMID:11222641
- inx-7 (Innexin;Innexin-7): (Nematoda Life Stage, in situ reporter) PMID:19621339
- sre-22 (Serpentine Receptor, class E (Epsilon)): (Nematoda Life Stage, in situ reporter) PMID:29293491
- coel-1 (Tubulin-specific chaperone cofactor E-like protein): (Nematoda Life Stage, in situ reporter) PMID:24098140
- ceh-82 (Homeobox domain-containing protein): (L4 larva Ce, in situ reporter) PMID:32814896
- inx-6 (Innexin-6): (Nematoda Life Stage, in situ reporter) PMID:19621339
- cho-1 (High-affinity choline transporter 1): (Nematoda Life Stage, in situ reporter) PMID:26705699
- ceh-100 (Homeobox domain-containing protein): (L4 larva Ce, expression assay) PMID:32814896
- inx-12 (Innexin-12): (Nematoda Life Stage, in situ reporter) PMID:19621339
- glr-8 (Ionotropic glutamate receptor L-glutamate and glycine-binding domain-containing protein): (Nematoda Life Stage, in situ reporter) PMID:11222641; (Nematoda Life Stage, in situ reporter) PMID:33378642
- sox-2 (HMG box domain-containing protein;Transcription factor sox-2): (Nematoda Life Stage, in situ reporter) PMID:26341465; (Nematoda Life Stage, RNA in situ) PMID:26153233
- srv-27 (G-protein coupled receptors family 1 profile domain-containing protein): (Nematoda Life Stage, in situ reporter) PMID:29293491
- ceh-21 (Homeobox protein ceh-21): (L4 larva Ce, in situ reporter) PMID:32814896
